ddx-17 (RNA helicase)
Caenorhabditis elegans, TransmiR v3, literature

Activated microRNAs (5):
- cel-let-7: PMID 26601717
- cel-lin-4: PMID 26601717
- cel-mir-241: PMID 26601717
- cel-mir-48: PMID 26601717
- cel-mir-84: PMID 26601717
